ADH2 (Saccharomyces cerevisiae): relations recorded in curated interaction databases

ADH2 interacts with ACO1 (IntAct) [PMID 22034500]; ADH1 (BioGRID) [PMID 21036361]; ADH3 (IntAct) [PMID 22034500]; BAT1 (IntAct) [PMID 22034500]; BAT2 (IntAct) [PMID 22034500]; CDC42 (IntAct/BioGRID) [PMID 11805837]; ENO1 (IntAct) [PMID 22034500]; FKH2 (IntAct/BioGRID) [PMID 11805837]; HEM1 (IntAct) [PMID 22034500]; IDH1 (IntAct) [PMID 22034500]; IDH2 (IntAct) [PMID 22034500]; LCD1 (IntAct/BioGRID) [PMID 11805837]; LEU1 (IntAct) [PMID 22034500]; MDH1 (IntAct) [PMID 22034500]; MRM1 (IntAct) [PMID 22034500]; MRP1 (IntAct) [PMID 22034500]; MRPL15 (IntAct) [PMID 22034500]; MRPL17 (IntAct) [PMID 22034500]; MRPL23 (IntAct) [PMID 22034500]; MRPL28 (IntAct) [PMID 22034500]; MRPL3 (IntAct) [PMID 22034500]; MRPL35 (IntAct) [PMID 22034500]; MRPL49 (IntAct) [PMID 22034500]; MRPL51 (IntAct) [PMID 22034500]; MRPS35 (IntAct) [PMID 22034500].
ADH2 interacts with MRPS9 (IntAct) [PMID 22034500]; MUS81 (IntAct/BioGRID) [PMID 11805837]; NAF1 (IntAct) [PMID 14690591]; PGK1 (IntAct) [PMID 22034500]; RFC4 (IntAct/BioGRID) [PMID 11805837]; RPL13A (IntAct) [PMID 22034500]; RPL32 (IntAct) [PMID 22034500]; RPS5 (IntAct) [PMID 22034500]; SDH1 (IntAct) [PMID 22034500]; SSA2 (IntAct) [PMID 22034500]; TIF1 (IntAct) [PMID 22034500]; TPI1 (IntAct) [PMID 22034500].